Gene list: VCAN-AS1
Species: Homo sapiens
Database: Enrichr library lncHUB lncRNA Co-Expression
Set type: genes whose expression correlates most with the named gene across public RNA-seq samples
Resource: https://amp.pharm.mssm.edu/lnchub/

Genes (100):
- ADAM12 (ADAM metallopeptidase domain 12)
- ADAMTS12 (ADAM metallopeptidase with thrombospondin type 1 motif 12)
- ADAMTS2 (ADAM metallopeptidase with thrombospondin type 1 motif 2)
- ADAP2 (ArfGAP with dual PH domains 2)
- AEBP1 (AE binding protein 1)
- ANTXR1 (ANTXR cell adhesion molecule 1)
- ARSB (arylsulfatase B)
- ASPN (asporin)
- BGN (biglycan)
- BICC1 (BicC family RNA binding protein 1)
- BMP1 (bone morphogenetic protein 1)
- C1QTNF5 (C1q and TNF related 5)
- C1QTNF6 (C1q and TNF related 6)
- CALHM5 (calcium homeostasis modulator family member 5)
- CCN4 (cellular communication network factor 4)
- CDH11 (cadherin 11)
- CERCAM (cerebral endothelial cell adhesion molecule)
- CHSY1 (chondroitin sulfate synthase 1)
- CMTM3 (CKLF like MARVEL transmembrane domain containing 3)
- COL10A1 (collagen type X alpha 1 chain)
- COL11A1 (collagen type XI alpha 1 chain)
- COL12A1 (collagen type XII alpha 1 chain)
- COL15A1 (collagen type XV alpha 1 chain)
- COL1A1 (collagen type I alpha 1 chain)
- COL1A2 (collagen type I alpha 2 chain)
- COL3A1 (collagen type III alpha 1 chain)
- COL5A1 (collagen type V alpha 1 chain)
- COL5A2 (collagen type V alpha 2 chain)
- COL6A1 (collagen type VI alpha 1 chain)
- COL6A2 (collagen type VI alpha 2 chain)
- COL6A3 (collagen type VI alpha 3 chain)
- CRISPLD2 (cysteine rich secretory protein LCCL domain containing 2)
- CSGALNACT2 (chondroitin sulfate N-acetylgalactosaminyltransferase 2)
- CTHRC1 (collagen triple helix repeat containing 1)
- EDIL3 (EGF like and discoidin domains 3)
- FAP (fibroblast activation protein alpha)
- FBN1 (fibrillin 1)
- FIBIN (fin bud initiation factor homolog)
- FKBP7 (FKBP prolyl isomerase 7)
- FSTL1 (follistatin like 1)
- GLIS2 (GLIS family zinc finger 2)
- GLT8D2 (glycosyltransferase 8 domain containing 2)
- GPC6 (glypican 6)
- GPX8 (glutathione peroxidase 8 (putative))
- GXYLT2 (glucoside xylosyltransferase 2)
- HTRA1 (HtrA serine peptidase 1)
- HTRA3 (HtrA serine peptidase 3)
- IKBIP (IKBKB interacting protein)
- INHBA (inhibin subunit beta A)
- ISLR (immunoglobulin superfamily containing leucine rich repeat)
- ITGA11 (integrin subunit alpha 11)
- ITGB1 (integrin subunit beta 1)
- ITGBL1 (integrin subunit beta like 1)
- KIF26B (kinesin family member 26B)
- LAMA4 (laminin subunit alpha 4)
- LAMB1 (laminin subunit beta 1)
- LOXL1 (lysyl oxidase like 1)
- LOXL2 (lysyl oxidase like 2)
- LRP1 (LDL receptor related protein 1)
- LRRC15 (leucine rich repeat containing 15)
- LUM (lumican)
- MFRP (membrane frizzled-related protein)
- MMP11 (matrix metallopeptidase 11)
- MMP14 (matrix metallopeptidase 14)
- MMP2 (matrix metallopeptidase 2)
- MRC2 (mannose receptor C-type 2)
- MXRA5 (matrix remodeling associated 5)
- MXRA8 (matrix remodeling associated 8)
- OLFML2B (olfactomedin like 2B)
- OMD (osteomodulin)
- P3H1 (prolyl 3-hydroxylase 1)
- P4HA3 (prolyl 4-hydroxylase subunit alpha 3)
- PDGFC (platelet derived growth factor C)
- PDGFRB (platelet derived growth factor receptor beta)
- PLXDC2 (plexin domain containing 2)
- PODN (podocan)
- POFUT4 (protein O-fucosyltransferase 4)
- POGLUT2 (protein O-glucosyltransferase 2)
- POSTN (periostin)
- PRRX1 (paired related homeobox 1)
- PXDN (peroxidasin)
- RCN3 (reticulocalbin 3)
- RECK (reversion inducing cysteine rich protein with kazal motifs)
- SEPTIN11 (septin 11)
- SERPINH1 (serpin family H member 1)
- SFRP2 (secreted frizzled related protein 2)
- SH3PXD2B (SH3 and PX domains 2B)
- SPARC (secreted protein acidic and cysteine rich)
- SULF1 (sulfatase 1)
- SULF2 (sulfatase 2)
- TGFB3 (transforming growth factor beta 3)
- THBS1 (thrombospondin 1)
- THBS2 (thrombospondin 2)
- THY1 (Thy-1 cell surface antigen)
- TICAM2 (TIR domain containing adaptor molecule 2)
- TIMP2 (TIMP metallopeptidase inhibitor 2)
- TMEM119 (transmembrane protein 119)
- TMEM167A (transmembrane protein 167A)
- UBTD2 (ubiquitin domain containing 2)
- VCAN (versican)
